Agathobacter rectalis ATCC 33656: curated Gene Ontology annotations
Source: UniProt-GOA
Evidence codes: ISS sequence or structural similarity

glycerol kinase activity (molecular function, GO:0004370)
- glpK (Glycerol kinase): enables, ISS

glycine-tRNA ligase activity (molecular function, GO:0004820)
- glyQS (Glycine--tRNA ligase): enables, ISS

protein dimerization activity (molecular function, GO:0046983)
- glyQS: enables, ISS

glycerol metabolic process (biological process, GO:0006071)
- glpK: involved in, ISS
